Organism: Homo sapiens
Source: Rat Genome Database disease ontology annotations
Evidence codes: EXP inferred from experiment; IAGP association of genotype and phenotype; IEP expression pattern; ISS sequence or structural similarity

Genes annotated directly (3):
- LMAN1 (lectin, mannose binding 1): IAGP PMID:9546392
- TFPI: IEP PMID:18695002
- F5: EXP from CTD; IAGP from ClinVar; IAGP from ClinVar PMID:10942390; 11 more | susceptibility, IAGP from OMIM

Further genes annotated to more specific terms (2):
MCFD2 PLAU

Disease: factor V deficiency
A deficiency of blood coagulation factor V (known as proaccelerin or accelerator globulin or labile factor) leading to a rare hemorrhagic tendency known as Owren's disease or parahemophilia. It varies greatly in severity. Factor V deficiency is an autosomal recessive trait. (Dorland, 27th ed)
Identifier: DOID:2216
Synonyms: Factor V Deficiencies; hereditary hypoproaccelerinaemia; labile deficiency; labile factor deficiencies; Labile Factor Deficiency; LOW FACTOR V
Parent terms: is a autosomal recessive disease; is a hemorrhagic disease; is a Inherited Blood Coagulation Disease; is a Coagulation Protein Disorders
Child terms with annotated genes: Quebec platelet disorder (1); Familial Multiple Coagulation Factor Deficiency I (2); Factor V and Factor VIII, Combined Deficiency of, 2 (1)
